regulation of hormone metabolic process
Rattus norvegicus, Gene Ontology annotations

Any process that modulates the frequency, rate or extent of the chemical reactions and pathways involving any hormone.

Identifier: GO:0032350
Synonyms: regulation of hormone metabolism
Parent terms: is a regulation of hormone levels; is a regulation of metabolic process
Regulates: regulates hormone metabolic process
Child terms with annotated genes: regulation of glucocorticoid metabolic process (14); regulation of aldosterone metabolic process (9); negative regulation of hormone metabolic process (11); positive regulation of hormone metabolic process (24); regulation of hormone biosynthetic process (33); regulation of retinoic acid biosynthetic process (4); regulation of thyroid hormone generation (7)
Aspect: biological process
Evidence codes: IEA electronic annotation; ISO sequence orthology

Genes annotated directly (5):
- Tcf7l2 (transcription factor 7 like 2): involved in, IEA; ISO
- Gnb3 (G protein subunit beta 3): involved in, IEA; ISO
- Zmpste24 (zinc metallopeptidase STE24): acts upstream of or within, ISO
- Myt1 (myelin transcription factor 1): acts upstream of or within, ISO
- Fshr (follicle stimulating hormone receptor): acts upstream of or within, ISO

Further genes annotated to more specific terms (47):
Pax8 Dgkq Prl Rdh16 Clcn2 Mc2r Gal Nr5a2 Stc2 Bmp2 Ctns Lhcgr Atp1a1 Bmp6 Pde8b Mir455 Hif1a Egr1 Por Ffar3 Kcnma1 Duoxa2 Prmt3 Duoxa1 Stub1
Igf1 Bmp5 Dab2 Gata3 Rest Cacna1a Ppargc1a Gh1 Akr1c3 Rdh10 Nr3c1 Hpn Wnt4 Mir125a Igf1r Dkk3 Slco1c1 Cyp17a1 Pomc Arnt H6pd Igf2
